Organism: Macaca mulatta
Source: Gene Ontology annotations
Aspect: biological process
Evidence codes: IBA biological aspect of ancestor; IEA electronic annotation

Genes annotated directly (2):
- ARHGAP35 (Rho GTPase activating protein 35): involved in, IBA; IEA
- LRRC4C (leucine rich repeat containing 4C): involved in, IBA; IEA

Genes annotated directly: involved in, IEA (8):
- BRSK1 (BR serine/threonine kinase 1)
- CHN1 (chimerin 1)
- EPHA4 (EPH receptor A4)
- EPHB3 (EPH receptor B3)
- KIF13B (kinesin family member 13B)
- MARK2 (microtubule affinity regulating kinase 2)
- SIPA1L1 (signal induced proliferation associated 1 like 1)
- SLIT2 (slit guidance ligand 2)

Genes annotated directly: involved in, IBA (4):
- TIAM2 (TIAM Rac1 associated GEF 2)
- PAK2 (p21 (RAC1) activated kinase 2)
- TIAM1 (TIAM Rac1 associated GEF 1)
- PAK1 (p21 (RAC1) activated kinase 1)

Further genes annotated to more specific terms (42):
- BDNF (brain derived neurotrophic factor)
- BMPR2 (bone morphogenetic protein receptor type 2)
- CDH2 (cadherin 2)
- CHODL (chondrolectin)
- DIP2B (disco interacting protein 2 homolog B)
- DSCAM (DS cell adhesion molecule)
- EFNB3 (ephrin B3)
- EPHA7 (EPH receptor A7)
- GOLGA4 (golgin A4)
- ISLR (immunoglobulin superfamily containing leucine rich repeat)
- ISLR2 (immunoglobulin superfamily containing leucine rich repeat 2)
- JUP (junction plakoglobin)
- LRP4 (LDL receptor related protein 4)
- MAP2 (microtubule associated protein 2)
- MAP3K13 (mitogen-activated protein kinase kinase kinase 13)
- MAP6 (microtubule associated protein 6)
- MEGF8 (multiple EGF like domains 8)
- METRN (meteorin, glial cell differentiation regulator)
- MT3 (metallothionein 3)
- PLXNB1 (plexin B1)
- PLXNB2 (plexin B2)
- PLXNC1 (plexin C1)
- PLXND1 (plexin D1)
- POU4F2 (POU class 4 homeobox 2)
- PTPRS (protein tyrosine phosphatase receptor type S)
- ROBO1 (roundabout guidance receptor 1)
- ROBO2 (roundabout guidance receptor 2)
- ROBO3 (roundabout guidance receptor 3)
- RTN4 (reticulon 4)
- RTN4R (reticulon 4 receptor)
- SEMA3G (semaphorin 3G)
- SEMA4D (semaphorin 4D)
- SEMA7A (semaphorin 7A)
- SHOX2 (SHOX homeobox 2)
- THY1 (Thy-1 cell surface antigen)
- TLR9 (toll like receptor 9)
- TRPV2 (transient receptor potential cation channel subfamily V member 2)
- ULK1 (unc-51 like autophagy activating kinase 1)
- ULK2 (unc-51 like autophagy activating kinase 2)
- VEGFA (vascular endothelial growth factor A)
- VIM (vimentin)
- ZFYVE27 (zinc finger FYVE-type containing 27)

GO term: regulation of axonogenesis
Any process that modulates the frequency, rate or extent of axonogenesis, the generation of an axon, the long process of a neuron.
Identifier: GO:0050770
Parent terms: is a regulation of neuron projection development; is a regulation of anatomical structure morphogenesis
Regulates: regulates axonogenesis
Child terms with annotated genes: regulation of collateral sprouting (6); negative regulation of axonogenesis (13); positive regulation of axonogenesis (29)
